# telencephalon pia mater

Organism: Mus musculus
Source: Alliance of Genome Resources curated wild-type expression
Aspect: anatomical structure

Genes expressed here (16):
- Arx (aristaless related homeobox): (TS26, immunohistochemistry) PMID:12379852
- Cp (ceruloplasmin): (TS28, immunohistochemistry) PMID:30077770; (TS24, immunohistochemistry) PMID:30077770
- Efnb1 (ephrin B1): (TS26, immunohistochemistry) PMID:19515977
- Emx2 (empty spiracles homeobox 2): (TS22, RNA in situ) PMID:8743751; (TS24, RNA in situ) PMID:8743751
- Flot1 (flotillin 1): (TS22, immunohistochemistry) PMID:21068336
- Flot2 (flotillin 2): (TS22, immunohistochemistry) PMID:21068336
- Gpx7 (glutathione peroxidase 7): (TS23, RNA in situ) PMID:21267068
- Neo1 (neogenin): (TS24, RNA in situ) PMID:23457482
- Nrg1 (neuregulin 1): (TS26, RNA in situ) PMID:9342050
- Pdgfc (platelet-derived growth factor, C polypeptide): (TS24, immunohistochemistry) PMID:11744381
- Rgmb (repulsive guidance molecule family member B): (TS24, immunohistochemistry) PMID:23457482; (TS24, RNA in situ) PMID:23457482
- Ric8a (RIC8 guanine nucleotide exchange factor A): (TS22, knock-in reporter) PMID:29380551; (TS22, immunohistochemistry) PMID:29380551
- Sparc (secreted acidic cysteine rich glycoprotein): (TS27, RNA in situ) PMID:2440898
- Unc5b (unc-5 netrin receptor B): (TS24, RNA in situ) PMID:23457482
- Vim (vimentin): (TS24, immunohistochemistry) PMID:30077770
- Vtn (vitronectin): (TS23, RNA in situ) PMID:7544171

Identifier: EMAPA:17777
Parent terms: is a forebrain pia mater; part of telencephalon meninges
